Organism: Homo sapiens
Source: Orphanet rare diseases and associated genes

Associated genes (1):
- SOX2 (SRY-box transcription factor 2): disease-causing germline mutation(s), PMID:24033328

Disease: Anophthalmia/microphthalmia-esophageal atresia syndrome
A syndrome that belongs to the group of syndromic microphthalmias and is characterized by the association of uni- or bilateral anophthalmia or microphthalmia, and esophageal atresia with or without trachoesophageal fistula.
Identifier: ORPHA:77298
Parent terms: is a Syndromic esophageal malformation; is a Syndromic microphthalmia-anophthalmia-coloboma; is a Multiple congenital anomalies/dysmorphic syndrome-intellectual disability; is a Genetic multiple congenital anomalies/dysmorphic syndrome-intellectual disability; is a Disease associated with non-acquired combined pituitary hormone deficiency; is a Genetic syndromic esophageal malformation
